Gene list: response to dsrna
Species: Homo sapiens
Database: Harmonizome dataset GO Biological Process Annotations 2015
Description: Any process that results in a change in state or activity of a cell or an organism (in terms of movement, secretion, enzyme production, gene expression, etc.) as a result of a double-stranded RNA stimulus. (Gene Ontology, GO_0043331)
Link: http://amigo.geneontology.org/amigo/term/GO:0043331
Set type: biological process

Genes (41):
- CARD9 (caspase recruitment domain family member 9)
- CGAS (cyclic GMP-AMP synthase)
- DDX1 (DEAD-box helicase 1)
- DDX21 (DExD-box helicase 21)
- DHX36 (DEAH-box helicase 36)
- IFIT1 (interferon induced protein with tetratricopeptide repeats 1)
- IFNA10 (interferon alpha 10)
- IFNA14 (interferon alpha 14)
- IFNA16 (interferon alpha 16)
- IFNA17 (interferon alpha 17)
- IFNA21 (interferon alpha 21)
- IFNA4 (interferon alpha 4)
- IFNA5 (interferon alpha 5)
- IFNA6 (interferon alpha 6)
- IFNA7 (interferon alpha 7)
- IFNA8 (interferon alpha 8)
- IFNB1 (interferon beta 1)
- IFNE (interferon epsilon)
- IFNK (interferon kappa)
- IFNW1 (interferon omega 1)
- IRAK3 (interleukin 1 receptor associated kinase 3)
- IRF3 (interferon regulatory factor 3)
- KCNJ8 (potassium inwardly rectifying channel subfamily J member 8)
- MAPK1 (mitogen-activated protein kinase 1)
- MAPK3 (mitogen-activated protein kinase 3)
- MAVS (mitochondrial antiviral signaling protein)
- MUL1 (mitochondrial E3 ubiquitin protein ligase 1)
- NFKBIA (NFKB inhibitor alpha)
- NOD2 (nucleotide binding oligomerization domain containing 2)
- PELI1 (pellino E3 ubiquitin protein ligase 1)
- PMAIP1 (phorbol-12-myristate-13-acetate-induced protein 1)
- RALB (RAS like proto-oncogene B)
- RFTN1 (raftlin, lipid raft linker 1)
- RFTN2 (raftlin family member 2)
- RIGI (RNA sensor RIG-I)
- RIPK2 (receptor interacting serine/threonine kinase 2)
- SLC3A2 (solute carrier family 3 member 2)
- STAT1 (signal transducer and activator of transcription 1)
- STING1 (stimulator of interferon response cGAMP interactor 1)
- TICAM1 (TIR domain containing adaptor molecule 1)
- TLR3 (toll like receptor 3)
